microRNA set: renal tubule development (GO:0061326)
Species: Homo sapiens
Database: miEAA, GO Annotations indirect mature

microRNAs (19):
hsa-miR-7158-3p, hsa-miR-34a-5p, hsa-miR-223-3p, hsa-miR-605-5p, hsa-miR-5009-3p, hsa-miR-146a-5p, hsa-miR-140-5p, hsa-miR-1183, hsa-miR-203a-3p, hsa-miR-500a-5p, hsa-miR-145-5p, hsa-miR-4693-5p, hsa-miR-150-5p, hsa-miR-615-3p, hsa-miR-450a-5p, hsa-miR-653-5p, hsa-miR-155-5p, hsa-miR-501-5p, hsa-miR-203b-3p
